Organism: Homo sapiens
Source: Gene Ontology annotations
Aspect: cellular component
Evidence codes: IEA electronic annotation

Genes annotated directly (1):
- MAP9 (microtubule associated protein 9): located in, IEA

Further genes annotated to more specific terms (10):
KIF18A MISP NUMA1 PAFAH1B1 CCSAP DYNLT3 FAM161A MAPRE1 KIF18B MAPRE3

GO term: aster
An array of microtubules emanating from a spindle pole MTOC that do not connect to kinetochores.
Identifier: GO:0005818
Parent terms: is a intracellular membraneless organelle; is a supramolecular complex; part of spindle
Child terms with annotated genes: astral microtubule (11)
